Unc-51 like kinase 3 (ULK3)
Therapeutic Target Database, literature-reported target

Gene: ULK3
Synonyms: Unc-51-like kinase 3; Serine/threonine-protein kinase ULK3
EC number: EC 2.7.11.1
Function: Serine/threonine protein kinase that acts as a regulator of Sonic hedgehog (SHH) signaling and autophagy. Acts as a negative regulator of SHH signaling in the absence of SHH ligand: interacts with SUFU, thereby inactivating the protein kinase activity and preventing phosphorylation of GLI proteins (GLI1, GLI2 and/or GLI3). Positively regulates SHH signaling in the presence of SHH: dissociates from SUFU, autophosphorylates and mediates phosphorylation of GLI2, activating it and promoting its nuclear translocation. Phosphorylates in vitro GLI2, as well as GLI1 and GLI3, although less efficiently. Also acts as a regulator of autophagy: following cellular senescence, able to induce autophagy.

Drugs by highest clinical status
Investigative: PMID24900237C15 (inhibitor)
